# ACSF3

Organism: Homo sapiens
Source: miEAA, NPInter mature

microRNAs (44):
- hsa-miR-1224-3p
- hsa-miR-1226-3p
- hsa-miR-1248
- hsa-miR-127-3p
- hsa-miR-140-3p
- hsa-miR-143-3p
- hsa-miR-155-3p
- hsa-miR-193a-3p
- hsa-miR-193b-3p
- hsa-miR-25-3p
- hsa-miR-29a-5p
- hsa-miR-29b-2-5p
- hsa-miR-3142
- hsa-miR-3167
- hsa-miR-326
- hsa-miR-330-3p
- hsa-miR-339-3p
- hsa-miR-34a-3p
- hsa-miR-34c-5p
- hsa-miR-3529-5p
- hsa-miR-363-5p
- hsa-miR-367-3p
- hsa-miR-370-3p
- hsa-miR-378a-5p
- hsa-miR-378c
- hsa-miR-379-3p
- hsa-miR-4271
- hsa-miR-4283
- hsa-miR-4458
- hsa-miR-449a
- hsa-miR-449b-3p
- hsa-miR-4770
- hsa-miR-486-3p
- hsa-miR-503-3p
- hsa-miR-542-3p
- hsa-miR-6088
- hsa-miR-652-3p
- hsa-miR-7-2-3p
- hsa-miR-744-3p
- hsa-miR-770-5p
- hsa-miR-876-5p
- hsa-miR-888-3p
- hsa-miR-92a-1-5p
- hsa-miR-92b-3p
